PD034486
Homo sapiens, Probes & Drugs

Targets (22):
- ALDH1A1 (aldehyde dehydrogenase 1 family member A1): biochemical pActivity 5.05
- AMPC: biochemical pActivity 4.85
- BLM (BLM RecQ like helicase): biochemical pActivity 5.2
- CHRM1 (cholinergic receptor muscarinic 1): biochemical pActivity 6.6
- CYP1A2 (cytochrome P450 family 1 subfamily A member 2): biochemical pActivity 4.9
- CYP2D6 (cytochrome P450 family 2 subfamily D member 6 (gene/pseudogene)): biochemical pActivity 4.5
- CYP3A4 (cytochrome P450 family 3 subfamily A member 4): biochemical pActivity 5.0
- GMNN (geminin DNA replication inhibitor): biochemical pActivity 4.65
- HIF1A (hypoxia inducible factor 1 subunit alpha): biochemical pActivity 4.8
- KMT2A (lysine methyltransferase 2A): biochemical pActivity 4.75
- LEF: biochemical pActivity 5.2
- LMNA (lamin A/C): biochemical pActivity 4.85
- MAPT (microtubule associated protein tau): biochemical pActivity 4.65
- MEN1 (menin 1): biochemical pActivity 4.75
- NFKB1 (nuclear factor kappa B subunit 1): biochemical pActivity 5.6
- NFO: biochemical pActivity 4.75
- PDLIM7 (PDZ and LIM domain 7): cellular pActivity 4.5
- PKM (pyruvate kinase M1/2): biochemical pActivity 4.9
- PMP22 (peripheral myelin protein 22): biochemical pActivity 4.17
- THPO (thrombopoietin): biochemical pActivity 4.9
- THRB (thyroid hormone receptor beta): biochemical pActivity 4.45
- TP53 (tumor protein p53): biochemical pActivity 4.9
